Phenotype: absent cartilage element
Species: Xenopus tropicalis
Database: Xenbase phenotype annotations
Description: Absence of cartilage element.
Identifier: XPO:0103271
Synonyms: missing cartilage element

Genes whose perturbation gives this phenotype (1):
- slc35d1 (solute carrier family 35 member D1): morpholino injection PMID:26100918
